Organism: Homo sapiens
Source: ChEA3 tissue library, adipose
Content: genes co-expressed with the factor in samples of this tissue

Co-expressed genes (300):
ZNF551 GRK4 ZNF689 AC004980.7 TSSK6 RP11-889L3.1 C2orf42 CALM2P2 RBBP4P1 RSU1P1 RP11-608O8.2 RP11-134E15.2 CTC-329H14.1 SHLD2P2 ESYT3 RP11-468E2.2 TOX4P1 GLRX3P2 RP5-837J1.1 ABHD17AP4 WFDC11 AC012512.1 RP11-288G3.3 ENPP7P9 OTOGL
KRT8P15 CTSV SLC35D4 ZNF77 RP11-490H24.5 MOV10L1 CATSPERH UBE2HP1 TMC1 RP11-411B6.6 TCAP UBE2Q2P16 SP6 NXF3 EPHA1 DNAJB5P1 SPATA31C1 ZNF653 RP11-212P7.1 DUSP28 RAC1P2 FAM86B3P BCS1L CGAS IP6K1
RAG1 NLRP12 MUTYH ACTR5 NEU3 ZNF646 INTS5 BSN CTD-3092A11.1 ANKRD42 DDI2 SNHG33 FAM229B SUPT16HP1 VPS37C MROH8 ZNF14 SLC9B2 GCNT2 ZNF202 ACTR8 BYSL MED23 PDZK1IP1 FKBP9P1
NDC80 RP11-69H7.2 DNAJB12 SNAPC2 TMEM130 TMEM216 KCTD6 ARSK CLK3 SPDYE6 HES4 TBC1D20 FZD3 UTP14A TTC13 TBC1D31 GPN2 R3HCC1L DOCK5 PHAF1 SRRD AKIP1 TMC2 LSM5 ZNF28
UIMC1 DGCR5 HEMGN CST7 MRPL3 SLC10A3 GRWD1 FAM220A MANSC1 NBAS PALM2AKAP2 RWDD2A SYT2 LMTK2 CHD7 COQ7 PLA2G4E MAPK7 ABHD11 POLB BLOC1S5 DNM1P46 ZNF234 TRAPPC8 NPIPA7
NSUN4 H1-2 HSD3BP5 WDR35 ARHGAP11B VTI1A FLVCR1 RP11-226E21.4 ZNF845 EARS2 SLC49A4 PITPNM1 XPO5 TIMM10B L3MBTL3 NAA35 ZNF8 PARP11 XYLT2 ZNF391 PHLPP2 FTSJ1 MIGA2 ARHGAP18 CAMSAP1
ZNF813 CPOX NHSL1 RP11-111M22.2 TRPC1 PAQR5 DNAAF10 UNK KMT5A PHF6 DPP9 THAP4 MAP1S FTH1P2 TTPAL ATP7A RINT1 UBASH3B LMBR1 IHO1 LIMD1 OGFOD3 MTHFR ZDHHC16 GLUD2
POLR1A PM20D2 FNTB MRPL21 ZNF432 LSM7 FOXK2 SCHIP1 GALNT11 TINF2 ITGA2B RBMXL1 RALGPS1 TTC4 GUSBP1 USP20 H2AC25 AMIGO1 ANKRD44 HOXB4 ZXDC FOCAD HSPA4L SLC10A5 EXOC2
DISC1 DNAJB6 VRK2 LPIN2 TBC1D24 RAD51D ZNF654 SIRPB2 PEX14 CCN3 PLCL2 LTBR TRAPPC2 HERC4 C2orf68 REXO1 PACSIN2 SENP3 CEP295 FGD6 FER ARSB SMIM10L1 CRTC3 AP5Z1
DUSP5 ZNF585A BTBD19 ZNF438 PGAP6 TANC2 TXNDC16 DIPK2A ZNF252P TRADD LAT DFFA CDR2 MLH1 ATP11B DIMT1 MID1 H3C10 SLC7A4 RFLNB COMMD1 HNRNPLL ING1 DNAJC18 KNOP1
SUDS3 COG8 GTPBP1 RMND5B PIK3R4 GBF1 NBPF12 TAF11 MACO1 STAMBP NEDD4L STK11 HOXA3 ZNF226 SLC33A1 KCTD2 STARD5 BIVM-ERCC5 MEPCE RFX7 TERF1 ZBED6 AHI1 DYM UBN1
CDKN2AIP DDB1 TLR4 UTP3 BCKDK GATA2 CSNK1G3 SANBR DUSP7 PCBP3 MED1 NR3C2 USP22 MRPS31P5 SF3B3 ZNF248 MRPS27 ATOSB ST8SIA1 NEU1 RP11-371A22.1 HOXD8 ARPC5L CRLF3 IMP3

Transcription factor: ZNF324 (zinc finger protein 324)
